Transcription factor: YRR1 (Yrr1p)
Species: Saccharomyces cerevisiae
Database: TFLink, small- and large-scale evidence

Targets (1728):
ADE8, HPF1, TPO4, RPL9A, LEU2, UTP10, RPS30B, TOS4, ARG7, RPA14, GCV1, RPL32, TIM44, MES1, SOL3, ATG5, COS1, EFT1, SUR7, TSC13, RPL42A, COA2, INO1, RRP1, RPL20A,
LPD1, BTN2, DSE4, SOD2, MET10, FZF1, TIM11, BXI1, YSR3, URA7, PRC1, SLD3, MSP1, HXT17, PRP6, SPO24, ASK10, MSB1, GGA2, PRP46, RAD17, PRM6, RPL33B, VHS2, SSM4,
NIP7, RSB1, AVL9, PMA1, IMA2, PAH1, SEC21, COS12, UTP5, FMP23, DCD1, GLY1, MDM36, REV1, UBA4, URA3, MSN4, RPL12A, PHO3, MNN2, LEU9, CDC42, RPS27A, SEC7, AIP1,
CIT3, ADI1, SER1, PWP1, RPS6B, TLD1, DIA4, DEP1, ADE5, SKY1, RKM5, OSH2, PGA1, SAP1, AGE2, SEC59, MHF1, YAK1, RRN6, TSC10, COX5A, UGA2, ADH5, CRP1, PIP2,
CDC14, RVS167, TY1A-DR2, CTF19, TKL2, MDM30, BIO2, MCH5, WHI2, ARG2, ECM29, IRC18, LAC1, SLA2, RPS14B, TY2B-DR3, APE3, PAU4, NCP1, PRX1, TAT1, RPS16A, YCK2, STP4, ACH1,
ECM2, INH1, UBR1, OCA1, PXA2, RIM15, TRM12, RPL33A, RFA1, RPS11A, ZIM17, ADK1, SFK1, ARC15, UFE1, AHP1, PKP2, PCK1, GRX8, PET54, CWP1, UTP4, NUP42, KTR2, SHM2,
IES6, DSE1, RPL9B, SAM1, PTC5, RAF1, GLG1, HEM13, CHS2, PRP8, THO1, BMT6, TMA10, MET30, FKS1, BPL1, FLO8, ODC2, BUD20, MUP1, NFT1, PRE10, SSA3, YKE4, PET9,
APL6, NPL4, RPP2B, RRN7, TYW3, MLS1, ENP2, HMS2, BUB1, AGP1, CTF3, ATG31, YET3, SSU1, ALE1, STR3, RIO1, CPR1, HUG1, GPM1, OMS1, HIF1, MDY2, MTR4, BAR1,
PTP2, FAA4, SHH4, RSF2, MTQ1, YPP1, RTK1, APD1, ZPS1, EDC2, VMA3, RPL8A, MAL13, ITR1, ALF1, YPC1, MFM1, RPP1B, SUT1, GFA1, FRE3, SIL1, ARO10, ASP3-2, MMS2,
SSO2, HPR1, CYS4, CTT1, UTP22, GPI17, SNF1, ADH6, FMP16, CIS3, PAT1, ILV1, UTP14, GSP2, ARE1, MXR2, ARO4, FRE4, NOP16, HRP1, NRG1, GLT1, GPA1, MCR1, FES1,
RAX2, GDE1, IMA5, HSP42, GUS1, CLN1, MET1, FAP1, YPT11, SIM1, CYC7, RGS2, FUR1, TIM8, CHC1, RPL41B, HKR1, SSA2, MAK16, INM1, SPI1, ARO1, NAR1, STE2, RDL2,
MTC1, TSL1, CST9, RRT5, MIA40, HYR1, ERG25, PUT4, YAP1, RPS1A, PAP1, COX5B, GDH1, MNN4, TYW1, SRM1, XDJ1, TOS2, TIS11, VMS1, SPO21, TY1B-ER1, MCK1, GCD10, UTP9,
FRE1, ATG36, RPS20, YCT1, TIM23, TEF4, MXR1, MFA1, THI7, TEF1, TRX1, GPT2, CUR1, VRP1, MGA2, TPS1, ESF2, PSD1, CCC1, PUT3, GUD1, ADR1, FLC2, ARR1, RTP1,
OAZ1, NOG1, RTN2, HSP10, ASH1, DBP3, ISU1, ERG5, FMT1, BCH2, CHO1, UTH1, ECM14, SHC1, ARG5, SYP1, SLX4, SKP2, DIP5, ADH7, EAR1, SMC4, MSS51, YHB1, HEM12,
ILV5, PPH21, GPX2, NMA2, YUH1, HSP150, GND2, IRC15, GLN1, FBP1, FAS1, DBP10, SUB2, YRR1, ACF2, SNZ1, UGA1, SPO73, SER33, MOT2, SCO1, IRC4, MET12, MAS1, FPK1,
LSB5, UTP13, GPH1, HRT3, DOS2, CDC3, UBC4, HAP4, RPL38, IDH1, BSC1, RGC1, SLM5, IES5, ATF1, GUA1, ROX3, FAS2, PRY2, HMG1, PUF2, RPS14A, JJJ1, TGL1, PLB2,
HEK2, RPS13, RPL18A, RHO5, RAD27, ERS1, LPX1, SNQ2, MHT1, ABP1, DBP9, ATG2, HUA2, THI2, PFS1, SPC24, CDC9, BAT1, PDR5, EFB1, SPB1, RPL24A, YGP1, HYP2, GOR1,
SCS3, KSP1, RPM2, ACO1, LIN1, ARN2, ILV2, PLB1, MYO5, PHO89, ATX1, SCP160, YRA1, RPL12B, PRM7, SFH5, MIG2, ARC35, AAD10, ISC1, BMH1, ZWF1, NHP6A, PHD1, CAF16,
PHO5, MCM4, EBP2, ASC1, CYM1, SYO1, TY2B-B, SEM1, SWI1, RPL17A, GRX3, PDR16, XBP1, DLD1, PUN1, PMC1, TSR4, RCF2, SER3, SDH2, SDS23, TRP2, LYS21, CYT1, SPT16,
CNL1, DRS1, UFO1, CTH1, RRN5, NAN1, TRA1, PBN1, VPS61, RRS1, NSR1, RBK1, SYG1, PRM10, RPL13B, HIP1, UBA1, GTT2, HEM1, RFC1, SSF1, MET5, HSP104, KIN1, SCW10,
YAP6, SEC13, RRP8, YAP3, PRY1, TOA1, RGT2, PSA1, SHR5, SMK1, SFG1, DIF1, MAL33, CLN3, CSR1, TPN1, GUT2, ECM33, MUD1, RPL43A, RPL15B, PMP1, BDH1, RTS3, CDC21,
IMD3, DDR48, FKH2, SCW4, GRX1, OPT1, PDR10, CIN5, RPL42B, POC4, CHA1, FMP33, OPT2, SAM2, SML1, TOM20, AAR2, DBR1, NTE1, LST8, GAS1, HOM3, SPO77, ENO1, DAL1,
SED1, STF1, RPS26A, HOP1, RPS8B, ORT1, PUP1, UBX6, PAN1, RIX1, SEO1, HIS3, YPK1, ECM19, STP2, ADE4, PAU21, AAH1, RPS15, PDA1, RPG1, ADH2, RPS10A, CPR4, HHT1,
SAS10, SHB17, RPS26B, THI80, HHF1, RAD7, NOT5, CDC60, ARE2, MPC2, PIN3, PRM5, GEP3, HAS1, MRS3, RGI2, FPS1, TDA4, PEP4, VPS53, RPS12, TIP41, SIR1, GCN4, MSB2,
CAR2, MTD1, ERT1, MET14, TDH1, SCP1, PDR12, FDC1, DOG1, LSC1, CCT8, TDA1, PSR2, IMA3, GPP1, KGD4, RPS21B, ELC1, HNT3, RIB3, YNK1, KGD2, SEN2, GIT1, TY1B-NL1,
ERP2, HOT1, SUT2, PSY2, GCD6, STO1, MOT1, TCD2, NMD3, LYS12, CSH1, SOK2, FLP1, CSM1, REI1, BAP3, SEH1, DML1, HCR1, PUB1, YHC1, RPL19A, KKQ8, CAT8, ATP18,
NUD1, SWD1, ELA1, EFG1, AGA1, ZAP1, MTL1, NDJ1, ASK1, QCR9, MDJ1, RPL16A, WRS1, RGT1, SRB7, MOD5, GAT2, GDS1, DSE2, IZH2, AFG1, ADE1, TFG2, HTB2, ECM15,
INM2, MKK1, MON2, RNH202, CCH1, KRE6, KEL3, ADE16, RAD6, RCR1, HOF1, HSP31, YRF1-3, RPL19B, EST2, RPL18B, FCF2, MMR1, ATP1, PPH22, FET3, DIA1, GAP1, LSC2, SVS1,
KRI1, CYC1, HMX1, PST2, EMI2, GSY2, NTH1, MPC3, ECM11, RPS1B, UTP18, SBH1, ERG9, PHM6, RIM4, PEX27, XRN1, IME4, TRE1, CCT4, AIM17, GIS1, DCP2, PEX21, CAT2,
HOG1, RPL30, STE3, RPS8A, ENB1, RPS25B, SUN4, PYC1, GUT1, RPS4B, SOR1, ANS1, MET2, YBT1, GSY1, SHP1, HSP82, MIF2, DLD3, CGR1, TMN2, SCS7, AAD16, ZPR1, REX3,
RIX7, PMP3, RIB5, MAD1, MET17, VHR1, UTP21, HMG2, LRE1, MAL31, STI1, SUI1, NQM1, IMP1, GLK1, YKU70, RPS24A, BMS1, FLO1, MET16, PIC2, TUB1, UTP11, ERG28, CPA2,
MET13, APS3, TIF3, SRL3, FMP32, SSN3, SPC1, COP1, RPA34, RIM8, PTR2, CWP2, SRP14, ARK1, HOR7, SWH1, TOR2, SDH1, ELF1, PET18, ERJ5, KEX1, TIF4631, PGA2, SES1,
GCV3, RPF1, OLE1, CAF4, LAS17, TIF5, FBA1, RRP7, ASF1, RPP0, OXA1, ERB1, QCR6, NDT80, CEM1, CUS1, NHP6B, PWP2, MRT4, PAU24, PUT1, CFT1, PRP39, RPL20B, HSP12,
RPL11A, RPN4, EFR3, DNF3, PCL2, PYK2, SRF1, HAC1, TCD1, FMP48, RNR4, HSP60, HPC2, UGA3, TPS3, AQR1, SMI1, RMI1, STP22, YAT2, RPP1A, LYS9, GRX4, VID24, RPS3,
RKR1, POP6, NOP4, ATP5, NDE1, SNG1, EMP47, BUD31, GTT1, ENT3, CST26, NSA2, MRPS18, CYR1, SCM4, REC8, FSH1, IMP2', RPL10, GNA1, GCV2, RTS2, TIP20, BNA3, EDS1,
TAF9, ERG8, HOM2, RPL8B, HTB1, BNA2, PUP2, SCL1, MRPL6, ELO3, SND3, GCD1, EMG1, SPO19, ECM30, ERG4, CMK2, ENT1, PRE6, TRM11, NPL6, RPS2, RPL4A, CYC8, RPS23B,
FRE7, HBT1, SLA1, GRE3, ARG3, ERG6, EMC2, POP4, ATG34, SBA1, POS5, VPS75, KTR4, MRPL15, ESC2, RPL40B, EMC1, SEC8, PEX25, ADH1, MIG1, NOC3, THI20, PHO23, LSM1,
AXL2, SIP5, NUG1, CIR2, AIM45, TDH2, RPC82, RPS6A, ARG1, STE23, TAL1, SPT7, RPB5, VPH2, CRF1, UBA2, MIX17, SDT1, MLC2, YDJ1, RAD23, NUP170, ATO2, RPL5, ERV15,
RPS5, SRY1, IMD2, MEP2, ATG40, CSN9, BNI5, DCS2, CIN1, PRP22, LSB6, PIN4, NOP7, MPP10, TRP5, ERV46, HPT1, RCK2, GYP8, VPS73, SEC28, SIT1, MAS2, DSK2, TNA1,
MRH1, YPS6, UGP1, PYC2, AIM3, CAF40, PRT1, PAC1, ENP1, ATG32, SIT4, ARF2, MRPL3, MRPL31, CBR1, IPI3, ASG7, BUD21, CLU1, RTG1, FIG2, HXT2, RPL37B, NOP1, SNM1,
ALD6, RPN10, SSK22, RLP7, MRPL9, MSC6, FLX1, ADE3, PCA1, GDH2, RRP46, YRF1-1, SMF3, ECM3, TPO1, URA2, YTA6, RPL6A, COR1, PEF1, RPL40A, RPO41, HXT4, RSC1, PHO4,
AZR1, CKI1, PHO87, MIS1, FCY2, LYS1, ARO3, MOH1, DHR2, VPS62, GAR1, AAT2, MET3, HXT7, AGP3, WSC4, ATO3, URA1, QDR1, PMD1, HXT1, PDC1, SOF1, ZEO1, ALT2,
IST3, PET100, HEM15, RPL6B, PDH1, LAP3, RPC37, RPL26A, DDP1, COX15, SCT1, RAD5, GAT1, RDL1, SIP2, CKS1, FLC1, PEX13, SYT1, FPR1, FMP46, TGL2, CYS3, MTC7, COG2,
EFM3, RPS9A, AI2, RPS9B, PXA1, ATG7, SLG1, GAT3, URH1, MTR3, ALD3, GLC3, MID1, GLO3, BAG7, MCD4, GPG1, IRS4, DUG3, CHS5, SSN8, ETR1, ATF2, OSW2, OPI3,
OAC1, YMC2, PBI2, RED1, FUN30, YNG1, PRS1, RPL34A, VMA5, TIP1, CDC25, CDC53, APE1, GCY1, SLS1, AMN1, VMA6, ATG22, CCW14, OPI1, PRM1, TSR1, YVC1, ERD1, FLO11,
COS111, SAM4, RPS21A, YHI9, ALD2, RPC25, CWC21, CHD1, PIL1, TSA1, HCH1, SSP120, TY1B-A, UBP15, UTP23, DOT6, NCR1, FRE6, UBC1, RFC3, MCH4, VPS70, CPA1, SUR1, UTR5,
CTK2, LEU4, MRD1, SIN3, EDE1, SOP4, VOA1, SUL2, ATG39, COX20, POL32, NCE102, CAP1, VTS1, OST5, RPF2, TIM12, DAL3, LDB17, HSV2, TRF5, MIR1, YCK1, LSM2, TOK1,
VHR2, UBP1, SMM1, HST2, PFK27, KGD1, SGT2, SLT2, ARO8, MSN2, PUF3, SET6, CIT1, UIP4, ARG81, LSB3, RPL28, MDV1, IML2, DBP2, TPS2, TRP3, HEM2, GPD2, HXT3,
SKI8, RRP12, ATP19, JHD2, RPL26B, AAD14, VRG4, RPS16B, UBI4, CDC34, RNQ1, ALG8, ALB1, YRO2, MEK1, PPS1, PHO8, MDH1, DAL5, ASP3-1, CTS1, RPS4A, NAT2, MAM3, OPY1,
CLN2, CCW12, TPK1, BUD27, TRP4, NPC2, YAR1, ERG11, MDM35, MSS116, JSN1, SDH4, ADE6, PSO2, YIG1, SSA1, ADE13, NOC4, GAD1, CWC24, HSP26, MCM3, ATS1, VMA9, NOP12,
ARO2, DED1, CCT2, TBS1, PRR2, UTR2, ABF2, RPL15A, YLF2, SRD1, PNS1, COT1, NOG2, LDB7, NDI1, RPS25A, APA2, HCA4, BNI1, HTS1, BGL2, YOX1, TRE2, COG1, TAR1,
SSE2, RPS17B, HMO1, UTP30, CAM1, RPP2A, GIP3, SKN1, SEC27, RET2, GCN20, AI1, ATG41, UGA4, MRPL16, OSH6, YPS1, RFA2, SWP1, PUT2, TIM50, DAP1, HST3, MRS6, IGD1,
TIF35, YAT1, ALG13, PCL1, GPI8, GID8, YOS1, HMT1, YPS3, ERG20, SNU13, POP2, ERO1, CMC4, RPL29, PUS7, GBP2, ATH1, DEF1, OM14, DLD2, RPL24B, MF(ALPHA)1, BUD6, MHP1,
ILV3, RPL4B, NIT1, MRPL28, ACP1, TSA2, CCW22, GLC7, THR4, RPS22A, ENO2, LDS2, IDH2, MAE1, YCH1, PSK1, UBP10, RPL31A, AHA1, CRG1, KAE1, PST1, ICT1, GPD1, SAT4,
KIN4, RPL7A, GGC1, DDR2, ASN1, PTK2, NPL3, RML2, LEU1, FCF1, HER1, BCH1, QCR2, CLB6, AIM29, DNF2, MIC19, IDP1, LOH1, NRD1, HSP30, FMO1, RPS19B, FAF1, RTC3,
SWT1, ASP3-3, BDF2, SWC3, YEF3, SOG2, SYN8, NOP58, PXR1, MTC2, ZRT1, GET3, BUL1, FET4, PDE2, HSP78, MFA2, FRS1, NUP192, TFS1, CIT2, GTR1, PRE5, ELO1, SER2,
PCL5, PDR3, GIS4, SMX2, FLR1, HIS4, ARB1, LGE1, ADE17, SNO1, FMP45, ICY1, RDS1, TAF6, SDS24, PRM15, ANB1, HRK1, SRL1, PTR3, VPS24, RIP1, YPT32, TAF4, OYE3,
RPS31, SKS1, ARG80, FAA1, RPT2, LIA1, MER1, EXG1, DIP2, SMF2, MGA1, JEN1, YOR1, HXK1, SSA4, DIC1, SNC2, RPL35B, EIS1, TPO2, CRH1, RPR2, RPL22A, RPL23A, MET22,
VPS1, EEB1, BUD22, DBP7, CIC1, CUP1-2, COS8, KAR5, IMD4, HEF3, UME6, SPP2, MTH1, SPR1, LYS14, ILV6, OM45, KAR4, CMS1, TPO3, PGK1, VPS8, STM1, SPL2, ENV9,
RAP1, TDA10, PRD1, MSA1, TMT1, CPR6, FTR1, TCB3, RTC2, COX9, JJJ2, HXK2, DMA2, NPR3, RPL2B, YKU80, MSS1, GET4, SPC34, RPL7B, SOL4, PCL7, YIM1, TRS33, BTS1,
TPI1, BNA1, SIP4, IFA38, RPS22B, HAA1, MIT1, NCA3, PHO84, CWH41, FYV12, ALO1, ECM1, RPL3, NCE103, MEF2, RPL34B, GSC2, BET1, IPT1, RPT3, OCH1, MTG1, RPL31B, NGR1,
SSB2, DIG1, MPH1, SNZ3, ARG4, KEI1, NPT1, ESS1, TRK1, APJ1, SNF11, CSI2, BRE5, ALD4, MET8, ERV29, AGE1, GYP6, UIP5, GPM2, DFR1, MET6, IQG1, MMP1, KXD1,
BLI1, UTR4, CYC3, BSC5, BMH2, SHM1, RPL1B, KOG1, PHM8, HNM1, RRP17, TPM1, URA4, EDC1, HOS2, YAP5, MAF1, BFR2, MSS11, CTS2, FIT2, RRT15, RRD1, AGX1, PIR1,
YAF9, LYS20, MDH2, CDC19, ARN1, NPP1, RRT6, LYS2, RNP1, GIS3, BIR1, HIS5, RPL2A, RPS0B, ISU2, SPS100, RNA1, AMS1, SUL1, WHI5, SRV2, RPL36B, RPL39, TRS31, NOP14,
DYN3, YRF1-6, TEA1, RPS18B, POR1, SNA3, RAD50, CLB1, PAL1, KAR2, TYE7, CSM3, PDR1, NMA1, TOS1, IMO32, QDR2, RPL43B, EHT1, CTR2, RSN1, TRM2, CDC55, ADE2, ARO9,
CMK1, RIO2, GAL80, SIS1, YRB1, COX4, SMF1, TUF1, AYR1, RNR1, FCY21, TSR3, GTO3, DCV1, TRX2, SEG2, SCW11, RMD6, PEX30, RPS28B, ERG13, OSH7, SBP1, ACC1, SPT21,
ARP6, CAR1, CUP1-1, LSP1, VMA13, APL3, PRP43, PGM2, MMF1, TRM732, CDC8, IMP2, PDR15, KIN3, NET1, TOS6, ATP2, PAN3, JJJ3, STB1, CHS1, RPS11B, TIR3, SST2, PGU1,
NOB1, VPS41, WTM1, SPT5, KDX1, SMB1, RPS0A, GSH1, ALD5, RPL23B, SGA1, MED4, RPL14B, RRG1, BUD32, YPK2, DUR1, ABM1, NIP1, GPP2, SPH1, MSC1, AGA2, SPS22, RNT1,
IZH4, SRT1, DIA3, ALR2, PIR3, GAL2, LCP5, CDC24, RAS2, SRP40, YAP1802, BIO5, TAH11, SGS1, LAM4, TIM21, ADE12, IAH1, SMA2, TDH3, SAM3, ADH3, RPS7A, VMR1, SDL1,
RPS19A, FMP25, CCP1
